Organism: Rattus norvegicus
Source: Gene Ontology annotations
Aspect: biological process
Evidence codes: IDA direct assay; IEA electronic annotation; IEP expression pattern; IMP mutant phenotype; ISO sequence orthology; ISS sequence or structural similarity

Genes annotated directly (16):
- Abcc1 (ATP binding cassette subfamily C member 1): involved in, IMP PMID:17141959
- Actr3 (actin related protein 3): involved in, IMP PMID:23843614
- Cul4b (cullin 4B): involved in, IEA; ISO
- Eif2b5 (eukaryotic translation initiation factor 2B subunit epsilon): involved in, ISS; IEA; ISO
- Eomes (eomesodermin): involved in, IEA; ISO
- Hes5 (hes family bHLH transcription factor 5): involved in, ISS; ISO
- Hmbs (hydroxymethylbilane synthase): involved in, IEP PMID:12917623
- Lif (LIF, interleukin 6 family cytokine): involved in, IMP PMID:17328769
- Nfix (nuclear factor I X): acts upstream of or within, ISO | involved in, ISO
- Notch1 (notch receptor 1): involved in, IDA PMID:19378247
- Nr3c1 (nuclear receptor subfamily 3, group C, member 1): involved in, ISO
- Pax6 (paired box 6): acts upstream of or within, ISO | involved in, IMP PMID:22944581; IEA; ISO
- S100b (S100 calcium binding protein B): involved in, IEP PMID:19147496
- Sox6 (SRY-box transcription factor 6): involved in, IMP PMID:15846364
- Stat3 (signal transducer and activator of transcription 3): involved in, ISS; ISO
- Vps54 (VPS54 subunit of GARP complex): involved in, ISO

Genes annotated directly: acts upstream of or within, ISO (4):
- Large1 (LARGE xylosyl- and glucuronyltransferase 1)
- Mfsd8 (major facilitator superfamily domain containing 8)
- Naglu (N-acetyl-alpha-glucosaminidase)
- Nkx2-2 (NK2 homeobox 2)

Further genes annotated to more specific terms (50):
- Vim (vimentin)
- Mt2 (metallothionein 2)
- Pou3f2 (POU class 3 homeobox 2)
- Ptpn11 (protein tyrosine phosphatase, non-receptor type 11)
- Agt (angiotensinogen)
- Tnfrsf1a (TNF receptor superfamily member 1A)
- Fpr2 (formyl peptide receptor 2)
- Tlr4 (toll-like receptor 4)
- S100a8 (S100 calcium binding protein A8)
- Mapk1 (mitogen activated protein kinase 1)
- Kras (KRAS proto-oncogene, GTPase)
- Plpp3 (phospholipid phosphatase 3)
- Lamc3 (laminin subunit gamma 3)
- Gcm1 (glial cells missing transcription factor 1)
- Ror1 (receptor tyrosine kinase-like orphan receptor 1)
- Ifng (interferon gamma)
- Ttc21b (tetratricopeptide repeat domain 21B)
- Plp1 (proteolipid protein 1)
- C1qa (complement C1q A chain)
- Cntf (ciliary neurotrophic factor)
- Abl2 (ABL proto-oncogene 2, non-receptor tyrosine kinase)
- Egfr (epidermal growth factor receptor)
- Ager (advanced glycosylation end product-specific receptor)
- Dll1 (delta like canonical Notch ligand 1)
- Gfap (glial fibrillary acidic protein)
- Sox9 (SRY-box transcription factor 9)
- S100a9 (S100 calcium binding protein A9)
- Shh (sonic hedgehog signaling molecule)
- Il1b (interleukin 1 beta)
- App (amyloid beta precursor protein)
- Mapk3 (mitogen activated protein kinase 3)
- Psen1 (presenilin 1)
- Tal1
- Nf1 (neurofibromin 1)
- Ror2 (receptor tyrosine kinase-like orphan receptor 2)
- Drd1 (dopamine receptor D1)
- Smo (smoothened, frizzled class receptor)
- Bace2 (beta-secretase 2)
- Lrp1 (LDL receptor related protein 1)
- Tspan2 (tetraspanin 2)
- Zeb2 (zinc finger E-box binding homeobox 2)
- Sox8 (SRY-box transcription factor 8)
- Trem2 (triggering receptor expressed on myeloid cells 2)
- Grn (granulin precursor)
- Abl1 (ABL proto-oncogene 1, non-receptor tyrosine kinase)
- Adora2a (adenosine A2a receptor)
- C5ar1 (complement C5a receptor 1)
- Ifngr1 (interferon gamma receptor 1)
- Lamb2 (laminin subunit beta 2)
- Map2k1 (mitogen activated protein kinase kinase 1)

GO term: astrocyte differentiation
The process in which a relatively unspecialized cell acquires the specialized features of an astrocyte. An astrocyte is the most abundant type of glial cell. Astrocytes provide support for neurons and regulate the environment in which they function.
Identifier: GO:0048708
Parent terms: is a glial cell differentiation; part of central nervous system development
Child terms with annotated genes: astrocyte development (39); forebrain astrocyte differentiation (2); astrocyte fate commitment (4); Bergmann glial cell differentiation (11)
